# Alport syndrome 3A

Organism: Rattus norvegicus
Source: Rat Genome Database disease ontology annotations
Evidence codes: ISO sequence orthology

An Alport syndrome that has material basis in heterozygous mutation in the COL4A3 gene.

Genes annotated directly (4):
- Col4a4 (collagen type IV alpha 4 chain): ISO from ClinVar PMID:11375996
- Col4a3 (collagen type IV alpha 3 chain): ISO from CTD; ISO from OMIM; ISO from ClinVar PMID:12028435
- Myh9 (myosin, heavy chain 9): ISO PMID:12500226
- Col4a5 (collagen type IV alpha 5 chain): ISO from ClinVar PMID:12028435

Identifier: DOID:0110032
Synonyms: ALPORT SYNDROME, AUTOSOMAL-DOMINANT; ATS3A; AUTOSOMAL DOMINANT ALPORT SYNDROME; autosomal dominant Alport syndrome 3A; renal failure, and sensorineural hearing loss
Parent terms: is a autosomal dominant disease; is a Alport syndrome
